Gene list: Syncope
Species: Homo sapiens
Database: Harmonizome dataset DisGeNET Gene-Disease Associations
Description: Syncope refers to a generalized weakness of muscles with loss of postural tone, inability to stand upright, and loss of consciousness. Once the patient is in a horizontal position, blood flow to the brain is no longer hindered by gravitation and consciousness is regained. Unconsciousness usually lasts for seconds to minutes. Headache and drowsiness (which usually follow seizures) do not follow a syncopal attack. Syncope results from a sudden impairment of brain metabolism usually due to a reduction in cerebral blood flow. (Human Phenotype Ontology, HP_0001279)
Link: https://www.disgenet.org/browser/0/1/0/C0751534
Set type: disease
Association: gene-disease associations curated from genetic association studies
Measurement: genetic association by data aggregation from genome-wide association and other genetic association studies

Genes (1):
- TUBB3 (tubulin beta 3 class III)
